Gene list: SPAG4
Species: Homo sapiens
Database: Harmonizome dataset Pathway Commons Protein-Protein Interactions
Description: sperm associated antigen 4. The mammalian sperm flagellum contains two cytoskeletal structures associated with the axoneme: the outer dense fibers surrounding the axoneme in the midpiece and principal piece and the fibrous sheath surrounding the outer dense fibers in the principal piece of the tail. Defects in these structures are associated with abnormal tail morphology, reduced sperm motility, and infertility. In the rat, the protein encoded by this gene associates with an outer dense fiber protein via a leucine zipper motif and localizes to the microtubules of the manchette and axoneme during sperm tail development. [provided by RefSeq, Jul 2008] (NCBI Entrez Gene Database, 6676)
Link: http://www.ncbi.nlm.nih.gov/gene/6676
Set type: interacting protein
Association: protein-protein associations from low-throughput or high-throughput protein-protein interaction data
Measurement: association by data aggregation

Genes (2):
- PAXIP1 (PAX interacting protein 1)
- ODF1 (outer dense fiber of sperm tails 1)
